Set: X-linked severe combined immunodeficiency
Species: Homo sapiens
Database: Enrichr library Rare Diseases GeneRIF ARCHS4 Predictions
Set type: genes associated with a disease
Resource: https://www.ncbi.nlm.nih.gov/gene/about-generif

Genes (200):
ABTB1, AC013264.1, ACAP1, ADAM8, ADCY7, ADGRE2, ADGRE5, AKNA, ALOX5, AOAH, APBB1IP, APOBR, APOL6, ARAP1, ARHGAP25, ARHGAP27, ARHGAP30, ARHGAP4, ARHGAP45, ARHGAP9, ARHGEF1, ARRB2, B2M, BTN3A1, BTN3A3,
CARD11, CASP4, CCDC88B, CD247, CD37, CD3E, CD4, CD48, CD53, CDC42SE1, CFP, CORO1A, CSF2RB, CSK, CTSS, CYLD, CYTH1, CYTH4, CYTIP, DEF6, DENND1C, DENND2D, DOCK10, DOCK2, DOCK8,
DOK2, DPEP2, EFHD2, EHBP1L1, ELF4, ETS1, EVI2B, FGD3, FGR, FMNL1, FYB1, GBP2, GIMAP5, GMIP, GPSM3, GRK2, GRK6, GVINP1, HCK, HCLS1, HLA-A, HLA-B, HLA-C, HLA-E, ICAM3,
IKZF1, IL10RA, IL16, IL17RA, IL4R, IL6R, IL7R, INPP5D, IRF1, IRF9, ITGAL, ITGAX, ITK, JAK3, JAML, KLF13, LAPTM5, LCP1, LCP2, LGALS9, LILRB2, LILRB3, LIMD2, LITAF, LPXN,
LRCH4, LRRC25, LSP1, LYN, MOB3A, MPEG1, MX2, MYD88, MYO1F, MYO1G, MYO9B, NADK, NBEAL2, NCF1, NCF1B, NCF2, NCF4, NCKAP1L, NFAM1, NFKB2, NLRC5, NOD2, PARP14, PARVG, PCED1B,
PIK3AP1, PIK3CD, PIK3CG, PIK3R5, PILRA, PLCB2, PPM1M, PPP1R18, PRKCD, PRKCH, PSD4, PSTPIP1, PTAFR, PTK2B, PTPN6, PTPRC, RAC2, RASAL3, RASGRP2, RASSF5, RBL2, RCSD1, RGS14, RHOG, RIN3,
RIPOR2, RNF149, RNF166, RNF213, RPS6KA1, RUNX3, SAMHD1, SASH3, SELL, SELPLG, SH3BP1, SIPA1, SLC12A6, SMAP2, SP110, SPI1, SSH2, STAT5B, STAT6, STK10, STK4, STX11, STXBP2, SUN2, TAGAP,
TAP1, TBC1D10C, TCIRG1, TEP1, TGFB1, THEMIS2, TLR2, TLR8, TMC6, TMC8, TNFAIP8, TNFRSF14, TNFRSF1B, TRAF3IP3, TRANK1, TRIM22, TXNIP, TYK2, UNC13D, VASP, VAV1, VSIR, WAS, WIPF1, ZAP70
